MED8
Homo sapiens, miEAA, NPInter mature

microRNAs (25):
- hsa-miR-130a-3p
- hsa-miR-130b-3p
- hsa-miR-186-3p
- hsa-miR-301a-3p
- hsa-miR-301b-3p
- hsa-miR-3115
- hsa-miR-3119
- hsa-miR-3179
- hsa-miR-34a-3p
- hsa-miR-34c-3p
- hsa-miR-4271
- hsa-miR-4295
- hsa-miR-4302
- hsa-miR-449a
- hsa-miR-449b-3p
- hsa-miR-454-3p
- hsa-miR-494-3p
- hsa-miR-519a-3p
- hsa-miR-519b-3p
- hsa-miR-519c-3p
- hsa-miR-573
- hsa-miR-593-3p
- hsa-miR-615-3p
- hsa-miR-629-3p
- hsa-miR-767-3p
